GO term: acrosin binding
Species: Mus musculus
Database: Gene Ontology annotations
Description: Binding to acrosin, a protein that is found in the acrosomes of sperm and possesses protease and carbohydrate binding activities.
Identifier: GO:0032190
Parent terms: is a enzyme binding
Aspect: molecular function
Evidence codes: IBA biological aspect of ancestor; IEA electronic annotation; ISO sequence orthology

Genes annotated directly (4):
- Serpina5 (serine (or cysteine) peptidase inhibitor, clade A, member 5): enables, IEA; ISO
- Zp1 (zona pellucida glycoprotein 1): enables, IBA
- Zp2 (zona pellucida glycoprotein 2): enables, IBA; IEA; ISO
- Zp3 (zona pellucida glycoprotein 3): enables, IBA; ISO
